Organism: Mus musculus
Source: miEAA, SM2miR mature

microRNAs (2):
- mmu-miR-17-5p
- mmu-miR-92a-3p

microRNA set: Dexamethasone
